cardiac neuron development
Gallus gallus, Gene Ontology annotations

The process whose specific outcome is the progression of a cardiac neuron over time, from its formation to the mature state.

Identifier: GO:0060959
Synonyms: heart neuron development
Parent terms: is a peripheral nervous system neuron development; is a cardiac cell development; part of cardiac neuron differentiation
Aspect: biological process
Evidence codes: IEP expression pattern

Genes annotated directly (1):
- SOX10 (SRY-box 10): involved in, IEP PMID:12351187
